G-402
Homo sapiens, Harmonizome dataset Klijn et al., Nat. Biotechnol., 2015 Cell Line Gene Expression Profiles

A human cell line derived from some renal leiomyeloblastoma (Experimental Factor Ontology, EFO_0002180)

Set type: cell line
Association: gene-cell line associations by differential expression of gene across cell lines
Measurement: gene expression by RNA-seq

High expression (1068):
LMTK3, MAP3K7, PLPP1, OTUD3, KANK3, RNF138P1, NIPAL2, PAPPA, NTN1, FSCN2, PDGFB, DNAAF10, CACNA1G, NUDT12, DENND5A, XPR1, FAM156A, TMCO4, MRAS, COL12A1, RIPOR3, GLIPR1, PKD1L1, CRPPA, VPS45,
THBS3, DGKE, MEIS1, METTL8, EEA1, APMAP, NME4, FGFR1, GLIS3, ANAPC4, LIMS1, SCFD2, CASKIN2, STK25, KRR1, POLR1A, CAPS2, ARHGAP5-AS1, TEX10, TBX1, COL9A2, PTPRS, ZNF561, OFD1, LRRC8D,
OSBPL8, LDLRAD2, SLC27A1, MIR4793, C8orf58, NOTCH4, MAP1LC3B2, CCDC142, SLC13A4, CEP85L, R3HDM1, SEMA4F, RUSC2, LOC100507373, SNORD97, CPT1C, LOC100506562, LOC100506499, ENO3, BOLA3-DT, TRIM25, TAGLN, ZNF385C, SEPTIN2, REEP2,
C1D, ARHGAP5, GLIPR2, SIDT2, HSPG2, ATP2A1, TLE2, DAG1, MAP2K2, BAHD1, HEATR5A, RRP7BP, SLC5A10, RABL2A, EFEMP2, ZFHX3, NDUFA10, LAMB2, GIGYF2, SEL1L3, BCL7C, RAB9A, CASP7, CIMIP2B, MOK,
LOC100288798, KIFAP3, GLIPR1L1, TXNRD3, MIR762, TTYH1, RNF215, ATG9A, CAP1, ORC2, LOC100652768, AP1S3, PLEKHF1, STK36, GLI1, TNRC6A, GPC1, MAMSTR, HS6ST1, SACK1G, DTD2, ZDHHC8, CDC42EP3, GALNS, PCBP4,
PODNL1, TCF7L2, PRKACA, IAH1, MYLK3, SLC6A16, DHX57, SIN3B, MPV17, FIP1L1, ADGRL1, LOC100506114, KLHL18, CHCHD10, ZNF326, PC, MFSD2A, LOC100505942, FBXO44, MICAL2, MYL9, FRMD8, ERFE, HSD17B1, MIR1915HG,
LOC100133039, NR2F2, TEX28, GPR62, CHST7, TSLIG3A, CEND1, TAF1C, RTKN, ADCY3, ENAH, TRAPPC1, TP53I3, SPATA31H1, KCTD11, AKAP6, SERPINH1, SMARCD3, CHIC2, JMJD1C-AS1, BOK, SKIDA1, ZNF638-IT1, CADM4, MXD4,
CTR9, COL11A2, ABCA3, TIAM2, SMPD4, PLEKHG2, GRIN2C, SNX17, TMEM9, PARP3, RNF19A, PDGFC, PIGZ, LARP6, IMP4, LOC100129033, MEIOB, XPC, ORC6, TMEM121, SLC7A5P2, ID3, GJC2, PRR7-AS1, LILRB3,
FBXO22, FBXO22-AS1, RECK, CAND2, MACIR, CCNQ, MED13L, MTLN, EIF4G2, SANBR, GALNT18, PAQR7, TNS2, HYAL2, LINC00663, NRBP2, NLGN2, SNORD83B, SIRPA, NPHP1, RNASEH1, CCDC92, CAMK1, MECR, MZT2B, PNO1,
ARHGAP31, DNAH7, TIPARP-AS1, ANKRD34A, HEXIM1, PDE8B, IGFBP3, DECR2, KREMEN2, FDX1, PIP5KL1, HJURP, HDLBP, HPD, SNORD83A, PLXDC1, LIX1L, LRRC73, DISP2, PLXND1, EIF2B4, FMO4, FBXO2, EFNA5, MMP25,
MIR3614, OST4, SSR3, FBXO27, NBEAL1, HOXC6, PHLDA3, TPM2, LRFN4, SPG7, DFFA, SDC3, ASMTL, UST, ZNF239, LOC100506124, LOXL4, APLP1, ZNG1B, NT5C1B, THAP4, TOR3A, SNORD101, PLEKHO1, TMSB4X,
FDXR, NLN, QKI, LIMS2, TIPARP, NDUFAF7, CELSR3, DNM3, PDE4D, S100A1, TMEM256-PLSCR3, PTCH2, SERHL2, PTDSS2, ZNF771, CBX6, TARBP1, LOC100130219, MAP3K12, NDST1, GEM, LOC407835, ZNF513, TMEM192, TTL,
ARL4C, MIR4800, PMS1, RABL2B, NOTCH3, NF2, SNORA52, ACOT1, PLEKHA4, BCAT2, MYO9B, SVIP, SNORA33, PLSCR3, NPHP3-AS1, TNNC1, WTIP, ANKMY1, ODAD3, SCAF11, SNORD55, FBXO36, PRR7, DIP2A, PERM1,
FAM50A, GIPR, CDIP1, GPSM1, SNORD12C, NAV1, CASTOR1, MOGS, QRICH2, MICALL1, SNORD100, SEMA6B, DZIP1L, PRELID3A, APBA1, VPS9D1-AS1, FARP2, NT5C3B, BCAS4, RPL23AP64, DLK2, ST6GALNAC4, LOC100130987, LOC100130357, RAB34,
COPS7B, SNORA65, ST6GALNAC6, CCDC134, ASMTL-AS1, ING5, ICA1L, CA14, ALMS1P1, WDR35, RANBP2, RPL23AP53, PDIA5, MDH1B, ADAMTSL5, PDLIM7, TMEM177, ACTA2, FLNA, SLC43A2, NPEPL1, EME2, CGREF1, GASK1B, THAP3,
SNORD43, RNF207, SNORD35A, POLR1B, ERF, CAD, CTRL, CHCHD5, PGAP6, IL13RA1, FURIN, LOC100130691, MIR637, TMPRSS9, AZIN2, MYCL, CHRD, NDRG4, INE1, PHF13, TEX261, SNORD12B, ZRANB3, THOC5, TMEM214,
OGG1, LOC283887, WIZ, DLG4, MARVELD1, DNLZ, CLHC1, TSNAXIP1, MRPL33, NFAT5, EIF4E2, MAML3, LINC01588, ITGB1, TMEM150A, CCDC74A, RBBP6, SNORA3A, CRAT, LOC100505991, IER5, FKBP1B, PTMS, SHC4, SNORA10,
CBARP, PLD3, TRAPPC2, DBN1, ZNF106, P3H4, ANKRD24, PMPCA, ZBED5, CYP2D6, LHX4-AS1, COLGALT1, SNORD42A, MATN1, POLR1E, GRHPR, DHX34, LOC100506504, LOC100134368, NAT14, BAX, ADGRE5, C22orf23, ADGRG1, ATIC,
APOBEC3F, SNORA64, PITRM1-AS1, P3H3, NFE2, GFOD2, CNN1, LITAF, UBE2Q2P1, COL2A1, PIGL, POLN, LOC100506990, CEP68, SPHK1, POTEI, TMEM41B, CCDC71, LOC100506235, KIF28P, FBXL9P, LDB1, PNKP, DDX19A, CNPY4,
LOC100652897, PITRM1, ZBTB8A, CYTOR, GNG12, RPL23AP7, NOTCH1, URB1, MEX3D, IVD, ZNF219, C1QL4, SLC39A10, COPS9, SELENON, TMSB10, TIA1, INAFM2, SLC9B2, DNAJC27-AS1, LIMK2, ATG4B, LAG3, SH2D5, KCTD13,
SNORD12, PRX, MTERF4, CAVIN4, PROCA1, GOLGA6L5P, COL18A1, TECPR2, GAA, CDKL1, FGF2, SLC35F2, WLS, ACOT2, SNORA75, LOC100505716, MPRIP, TIMM22, ATOH8, CROCCP3, LOC283335, HYAL3, CMTM3, ZNF514, DOCK1,
TNFRSF13C, GTPBP6, LIN7B, ERC1, RBPMS, RCOR2, LTK, VWCE, CIC, EP400P1, MIR3618, RPL23A, POTEJ, LOC100507131, RBFOX2, SCNN1D, KAZALD1, PLA2G15, MIRLET7BHG, OTUD7B, CACTIN-AS1, FAM86C2P, DYSF, NIFK, ACSS1,
SLC17A5, HDIP1, SLC2A6, TEX22, SMARCAL1, PRKAG2, SNORD99, AHNAK2, MGAT3, SNORD139, RIBC1, SEC22C, FAM227A, LOC389906, ZDHHC1, ERCC1, ALG12, PARD6B, UBA1, FAAP20, DRD4, POTEF, KIAA1614, PTPA, GPM6B,
VCPKMT, NISCH, FBXL2, UTP15, SAMD1, LOC100507546, ACBD6, MAPK12, SPATA2L, AMMECR1L, SEC31A, ADAM11, METAP1D, CENPO, CCDC9B, WDFY1, USP46-DT, CIAO1, SLC30A4, GAMT, KLHL10, PDLIM2, ZNF142, LNX1, PRPH,
FAM86HP, ZNF425, INCA1, FOXO3B, SEPTIN3, FCHO1, GPHN, ANKAR, LTBP4, SHROOM1, SMKR1, EML4, CYP2D7, HIBCH, CCDC126, NPIPB4, PDCD11, TGFBR2, RILPL1, SERTAD1, SELENOM, DNAJC11, ACAD11, ZFP36L1, DGUOK,
S100A4, LY6G5B, DIS3L2, SLC4A3, ITGA10, CERCAM, APC2, NHEJ1, MIR4435-2HG, CHKB-DT, BMPR1A, CAMKK2, UCN, NUDT6, HSPB1, ACHE, WDR43, TSPYL2, NPHP3-ACAD11, IMMT, MTMR9LP, SLC38A2, SLC17A7, FUT2BP, LOC100288162,
SNORA48, NPIPB3, S100A13, MSH4, CEP164, SLC35E4, SNORD34, NFIX, NCDN, LOC100507554, POLR2D, VTN, LZTR1, PIAS3, FHIP2B, SLC18B1, ZNF837, C1QTNF12, SEMA3B, RDX, XXYLT1, TMEFF1, IFITM2, FAM86C1P, NME3,
TMEM94, CMTM1, SNHG4, VWA7, TRAPPC12, PES1, LOC100507053, SRRM2-AS1, ATN1, MAPK11, SLFNL1, CD320, CRELD2, RPS12, BTG1, ZBTB46, CACTIN, LOC642361, NOL10, SNU13, GSN, DCDC2B, PUDP, YWHAH-AS1, UXS1,
ATP2B4, CCDC40, OSR2, ST3GAL2, GTF2I, IFT54, LOC100652925, SNORD33, SLC75A1, ERCC3, LTBP2, PRKD3, CA11, SLC25A41, PLEKHN1, KIF7, BCS1L, MSANTD3-TMEFF1, RPGRIP1L, SNORD69, CUL7, LOC730098, NFU1, PACRGL, MAP4,
ABCC1, SMC6, L3HYPDH, ANKRD36, ASNSD1, SGSM2, LOC100507419, LPIN3, SMPD5, CPNE7, LAGE3P1, CENPV, SLC66A2, COTL1, SNORD21, LDB3, ITGB1BP1, MUM1, PCSK7, SNORD46, SSPOP, MGRN1, ABCB9, SERPINE1, DCTN1,
ARHGEF10L, LRRC75B, RBKS, SNORD38B, ABI2, TBC1D7, TRIM7, DHODH, SNORA16A, MXRA8, SNAI3-AS1, B4GALT2, MEIS3, GRK4, DNAAF1, MT-TC, STX2, GEMIN8P4, TTC3P1, RAB1A, DCAKD, IDH1-AS1, H6PD, NAA10, PIDD1,
ELMOD3, CFAP157, MTMR11, SPATA33, LOC100131347, SRBD1, GPD1, LOC653160, TTLL3, SPATA20, SNORD4B, INO80B, ZNF512, LOC100130548, SIX5, SYNGAP1, ZNF385A, CCDC107, C19orf12, SNORA3B, MSTO2P, MT-TY, SNORD45A, CNPPD1, ELOA,
SNORA5C, FAM168B, LATS2, MTREX, ATP5F1D, CTXN1, PODXL, SEMA4C, SMG1P3, SNORD58C, ASCC3, PLEKHA7, ZC3H12B, MIR324, PGGHG, LGALSL, RAC3, GAL3ST3, SNORD75, CCDC106, DCTN1-AS1, U2AF2, FBLN1, SFT2D3, HDAC7,
TEAD2, PAFAH2, CDC42EP4, WDR59, LOC100506486, RAD51B, FKRP, TAOK2, SULT2B1, CAPN10, SNORD68, CACNB1, SNORD38A, ASCC1, LHX4, TMEM131, CBLN3, ACOX3, RRP7A, ACP4, PEX13, PRMT7, FBXO6, RTL10, DCUN1D4,
ZFAND2B, SNN, SLC35C1, MRPL35, RASAL2-AS1, ATAT1, PDCL3, FBXO31, ATP8B5P, SNORD25, NEBL, USP34, LPIN1, AGPAT4, PRSS23, GNMT, PRKCZ, SNORD49A, ALKBH2, HAPSTR1, TLCD3A, GRIN3B, CDYL, DALRD3, APPL1,
USP47, PHKG1, NME9, MICOS13, PLOD1, LOC644936, SCAP, NAB1, GAS2L1, SNORA17B, PYCR3, KCNH3, MYL5, TUBG2, LANCL1, FTCD, NIPSNAP3B, CD4, GCFC2, CATSPERG, FBXO17, MAP6D1, SNORD51, CPSF4L, SAP130,
LOC100131655, PTPN4, MT-TM, FNDC3B, WDR75, MTHFD1L, ZNF629, ANKRD36B, STXBP4, RPL22L1, ARSA, SNORA41, VPS9D1, BZW2, TRIAP1, SEC23A, LOC100128077, PCYOX1L, LETM1, SLC25A20, RSU1, UROS, ZNF286B, NEURL4, SPSB2,
PHPT1, NRBP1, KCNH4, CAMTA1, CC2D2B, GNAZ, ADAMTS7, LRRC41, TRPC1, MGC72080, PPP2R3B, HARS2, CHD5, NEMF, DNAJB2, ZP3, CLCF1, LOC100506551, RIN1, MSTO1, NBAS, DUSP28, NTMT1, ALMS1, PLPPR3,
RNF5P1, MIR658, SEPTIN5, CRK, LRP1, MAN1B1, RAB11FIP3, RCN3, TYW1B, MRPL44, CBY1, SNORD19, PNPLA6, CDCP2, TXNDC15, BBS5, MYBBP1A, C2orf92, HADHB, DCAF17, BBC3, ABCB10, FAM186B, TFR2, JAG2,
TRMT44, SEPT5-GP1BB, PPRC1, SLC5A6, FKBP14, MAPKBP1, SRP9, TMEM91, TRIM65, TMC2, EXD3, LRFN3, FAM86B3P, PPFIA3, NAV3, WASHC2A, BIRC6, CIB2, ABCA2, EPHB2, LOC644961, GEMIN2P2, MRPL19, C11orf16, MIR3153,
FZD2, SLC25A6, LOC100130950, ANKRD36C, NDUFV3, POLH, SNORD45B, DNAAF8, PRRT2, SNORD18B, LOC90834, NBPF14, ANKRD23, RPL37A, CARM1, IP6K2, ZAN, MRPS9, YDJC, GPR75, SESN2, FLJ44635, SNORD48, WDR77, DYNC2H1,
SNHG9, ABCA7, LOC100507656, EMC1, C3orf49, ELOA-AS1, SEC14L1, JOSD2, VASH1, ELOB, HMOX2, INO80B-WBP1, PCSK4, ANKRD54, IDI2, DAPK3, MRAP, RAB40B, NLRC4, GRAMD4, SNORD10, ATP11A, ZNF668, SNORA71B, SCARB1,
IPO7, MYH3, SNRPGP15, TMEM127, PEX10, DUSP7, PLEKHA1, ITPRIPL2, GPR153, C6orf163, RBFA, EBLN2, DACT3, MIR4722, DNAI4, NOL9, ANGPTL4

Low expression (523):
NR1H3, ZDHHC13, ISOC1, ATP2B1-AS1, ACP2, LMO4, PHLPP1, PIK3R1, KLF3-AS1, KIF13B, TBC1D1, LINC-PINT, SMARCB1, ATP2B1, ZNF275, MALT1, FOXO1, ADD3-AS1, NHSL1-AS1, CHD7, NNT-AS1, L3MBTL3, GLRX, ZSWIM6, ELF4,
ARL15, STARD4-AS1, ABRACL, HECA, ARSG, ZBTB18, E2F8, TTC39C, KLF3, NR1D2, TSC22D3, SPTB, MAP3K5, JARID2, PMAIP1, ADD3, TAGLN2, STARD4, GSAP, FOXP1, ABCA5, YPEL3, IGF1R, LACC1, SPRY1,
WBP2, UTRN, CD47, MLKL, NEDD4L, LYN, PSMD10, GCA, ZHX2, SFXN3, HPS3, KLF12, GABARAPL1, FAM107B, ANKEF1, MAP3K1, SLC39A8, FUT4, CARMIL1, OXR1, MIR1182, HTATIP2, ABHD17C, INTS6L, CUL9,
HIVEP2, POMT1, ALDH9A1, ARHGEF26, PGM2, MAP3K9, IKBKE, SLC12A8, FAM111B, SASH1, ITPKB, ZNF827, RNF144B, SUSD1, GLMP, PNPO, NFIL3, PPM1K, DNAH11, NHSL1, HLA-F-AS1, FAM199X, TRIM6-TRIM34, IRS1, TRMT2B,
FZD7, APBB2, DENND11, FZD3, GSTM4, CDKN1B, SNHG28, TMTC2, UCP2, LURAP1L, SMARCA2, PLPP3, NNT, MAP2K6, ABLIM1, FZD6, TRAF3IP2, MACROD2, OSBPL3, RHOBTB3, NEK7, MAST4, TAX1BP1, CHST14, SPATA13,
RASSF5, IFI30, KBTBD8, KAZN, DHRS2, ARHGAP18, ANXA11, PPP3CA, STK26, CD83, TENT5A, TRIM11, KANK1, MEIS2, MB21D2, ERBIN, LEKR1, EPB41, OSBPL7, NFIA, CDCA7L, ATXN1, AMDHD1, PARD3B, MTUS1,
CD2AP, PRKCA, HMGA1P4, SYDE2, UBALD2, UHMK1, BOLA1, KLHL31, CEMIP2, CAMK2D, PEX19, BDH1, PSMB8, SLC37A1, FABP5, SHROOM3, ARFGEF3, LAMA2, RAD23A, ZNF462, TCEAL8, NAT1, SYNE3, SECISBP2, SLC2A1,
RAB21, UBE2E2, COBLL1, RICTOR, CASP4, FRAT1, CCDC71L, GCLC, MCF2L2, NCK2, EGLN3, METRNL, TXNIP, KRAS, EPS8, PLSCR1, MLLT3, NIPSNAP1, AFF1, TMBIM6, GUSB, LIMA1, CYB5R4, PHGDH, ETV7,
NFKBIZ, LRIG3, DISC1, ARHGAP26, TMEM245, MAP3K21, NRIP1, SESN3, ZNF302, DNAH3, C1orf21, SPECC1, MYO1E, FAM89A, TRIB3, PALM2AKAP2, KCTD1, DUSP10, C3orf52, PPP1R3D, OXCT1, DNAI7, GCNT1, SLFN5, HOXB7,
GALNT6, OSER1, EPHA4, CMAS, ATF3, MYD88, UBE2Q1, ACTR3C, SAMD9, JAZF1, C1orf226, TNFSF13B, EHHADH, RTKN2, TMEM164, ALPK1, MARCKS, PRDM1, SLCO3A1, MAML2, FRMD4B, IGSF3, EHHADH-AS1, BATF3, FCGRT,
DUSP6, SLC46A3, NHS, NR3C2, SERPINB1, PLEKHG3, IL1RAP, FDPS, TARS1, FGD4, TSG101, ZNF608, GLUL, PHLDA2, ZNF532, ZNF516, IFRD1, TPBG, MBP, IGF2BP3, HOMER1, DHCR24, DTNBP1, ENC1, EPB41L2,
CTSF, CHST6, LOC100507033, ATP1A1-AS1, ATP1A1, RGMB, NDRG1, ZNRF2, RPS6KA3, RUNX1, LRRK1, AFAP1L2, CA13, IRAK4, OSBPL1A, IGSF9, ZNF395, ITPRID2, NR3C1, USP53, FOXC1, GAREM1, PABIR2, CREBRF, NMI,
CDKL5, SH3TC1, EGLN1, GSTM1, KALRN, CD101, SATB2, SYTL4, TSPOAP1-AS1, DNAJC6, TBX19, H3-3B, SUPT4H1, IVNS1ABP, TJP2, FYN, TRIM38, ADSS2, LOC100129104, PPM1H, ENOX2, DHX32, KIAA0040, MBNL3, CKS1B,
STAR, RAET1K, DLX4, TCN2, JMY, AMPD3, IRS2, RNF157, SGK1, FBXO32, NDUFC2-KCTD14, PSD3, TALDO1, ZBTB10, KBTBD2, SLC25A27, SMAGP, TCIRG1, CD55, GRB10, TFAP2A, LRRC61, PTPRK, ADIRF, LONRF1,
DCBLD1, FAM111A, SLU7, GSDMD, RIN3, ZDBF2, PRAG1, HIF1A-AS2, MACROH2A1, ELL2, PITX1, EXOC8, TIGD2, OTUD6B-AS1, ETS2, CFAP20DC, INSIG1, ARHGEF28, BMAL1, TLE4, CENPQ, PCLO, UVRAG, CD46, DCBLD2,
JDP2, FOXO3, ADIRF-AS1, PERP, SIGIRR, KCTD12, NLK, LCP1, TSPAN5, SYCE1L, PLCH1, PLEKHA5, UBE2B, FAM241A, SYBU, STON2, KIAA1217, GCH1, CTSS, RCCD1, AKNA, NMU, SNX7, PRKCH, OPN3,
MDFIC, ZFAND5, TRIB1, TSPAN15, NRGN, SELENOF, DPYD, ABHD10, RALGPS2, NBR1, ZSCAN29, CHN2, FCRLB, RPS6KA2, BIRC3, STK17A, RAD21, SH3BP1, KLF5, FADD, TMEM161B, CHCHD7, VLDLR, GNAO1, REPS2,
ZSWIM3, ZBTB42, MET, CLMB, BACE2, SPSB1, DKFZP586I1420, KMO, CALCOCO2, SLC35A5, C5orf34, AASS, ANKRD33B, ZNF792, PPP3CA-DT, NPL, MGLL, LOC646021, LDLRAD1, MPP7, BHLHE41, PNPLA8, TRANK1, TANC2, PTPRE,
MX1, VPS26A, ST3GAL1, MAT2B, TGFBR3, TAB3, COX17, HIF1A, GPR137B, TPD52L1, ARAP3, POT1, COQ5, LIPH, FAM117A, ZNF200, ARHGAP10, FRMD6-AS1, SMPDL3A, TESK2, TMEM51, NTN4, CABLES1, GBP2, ENO4,
PARP12, OTUD1, SLC7A2, ANKRD28, PRR15L, COMMD10, CAV2, ARHGAP24, OTULINL, TLE1, SSPN, MRPL48, AGAP11, KIFC3, RNF141, EIF4E3, PTPN13, NEDD9, C12orf75, PRRG4, GRIP1, ZFAND2A, ARL6IP1, RFFL, COMMD3-BMI1,
FARP1, POC1B, NEO1, DERL1, PANK3, SKAP2, ZNF100, MAP7, OAZ1, NUF2, CELSR2, MKRN1, MARCHF3, MX2, PTPRJ, CYP1A1, DCLRE1A, MMAB, CEBPG, ENPP1, AMMECR1, CDK6, VDR
